Organism: Rattus norvegicus
Source: Gene Ontology annotations
Aspect: biological process
Evidence codes: IEP expression pattern

Genes annotated directly (1):
- Hk1 (hexokinase 1): involved in, IEP PMID:20570616

GO term: response to brassinosteroid
Any process that results in a change in state or activity of a cell or an organism (in terms of movement, secretion, enzyme production, gene expression, etc.) as a result of a brassinosteroid stimulus.
Identifier: GO:0009741
Synonyms: response to brassinosteroid stimulus
Parent terms: is a response to hormone; is a response to lipid; is a response to oxygen-containing compound
